Organism: Canis lupus familiaris
Source: Gene Ontology annotations
Aspect: molecular function
Evidence codes: IEA electronic annotation

Genes annotated directly (1):
- CTSH (cathepsin H): enables, IEA

Further genes annotated to more specific terms (4):
NKX3-1, BAD, APAF1, CARD8

GO term: peptidase activator activity involved in apoptotic process
Binds to and increases the activity of a peptidase that is involved in the apoptotic process.
Identifier: GO:0016505
Parent terms: is a peptidase activator activity
Child terms with annotated genes: cysteine-type endopeptidase activator activity involved in apoptotic process (5)
